toxic encephalopathy
Caenorhabditis elegans, Alliance of Genome Resources disease annotations

A nervous system disease that results from exposure to neurotoxicants and is characterized by an altered mental status, memory loss, and visual problems.

Identifier: DOID:3602
Synonyms: nervous system poisoning; neurotoxic disorder; neurotoxic disorders; Neurotoxicity Syndrome; neurotoxicity syndromes; Neurotoxin Disease
Parent terms: is a syndrome; is a nervous system disease; is a Poisoning
Child terms with annotated genes: Alcohol-Induced Disorders, Nervous System (34)
Evidence codes: IEA electronic annotation

Associated genes (114):
- wht-4 (ABC transporter domain-containing protein): implicated via orthology, IEA based on ABCG2 (Hsa)
- gst-1 (Glutathione S-transferase P): implicated via orthology, IEA based on GSTP1 (Hsa)
- grk-1 (G protein-coupled receptor kinase 1): implicated via orthology, IEA based on Grk6 (Rno)
- F32H5.1 (Peptidase C1A papain C-terminal domain-containing protein): implicated via orthology, IEA based on Ctsb (Rno)
- gln-2 (putative glutamine synthetase): implicated via orthology, IEA based on Glul (Rno)
- let-363 (Target of rapamycin homolog): implicated via orthology, IEA based on Mtor (Rno)
- dop-2 (Dopamine receptor 2): implicated via orthology, IEA based on DRD3 (Hsa), Drd2 (Rno) | marker via orthology, IEA based on Drd2 (Rno)
- F56A4.3 (GST N-terminal domain-containing protein): implicated via orthology, IEA based on GSTP1 (Hsa)
- wht-1 (ABC transporter ATP-binding protein/permease wht-1): implicated via orthology, IEA based on ABCG2 (Hsa)
- fzo-1 (Transmembrane GTPase fzo-1): marker via orthology, IEA based on Mfn2 (Rno)
- basl-1 (Aromatic-L-amino-acid decarboxylase): marker via orthology, IEA based on Ddc (Rno)
- rgs-11 (Regulator of G-protein signaling rgs-11): implicated via orthology, IEA based on Rgs4 (Rno)
- cyp-35A4 (CYtochrome P450 family): implicated via orthology, IEA based on CYP2D6 (Hsa)
- daf-2 (Insulin-like receptor subunit beta;Protein kinase domain-containing protein;receptor protein-tyrosine kinase): implicated via orthology, IEA based on IGF1R (Hsa)
- cyp-23A1 (CYtochrome P450 family): implicated via orthology, IEA based on CYP2D6 (Hsa)
- sod-2 (Superoxide dismutase): implicated via orthology, IEA based on SOD2 (Hsa)
- pgp-9 (P-GlycoProtein related): implicated via orthology, IEA based on ABCB1 (Hsa)
- cyp-33A1 (CYtochrome P450 family): implicated via orthology, IEA based on CYP2D6 (Hsa)
- cyp-33E1 (CYtochrome P450 family): implicated via orthology, IEA based on CYP2D6 (Hsa)
- cyp-34A8 (CYtochrome P450 family): implicated via orthology, IEA based on CYP2D6 (Hsa)
- egrh-2 (C2H2-type domain-containing protein): marker via orthology, IEA based on Egr1 (Rno)
- cyp-35C1 (CYtochrome P450 family): implicated via orthology, IEA based on CYP2D6 (Hsa)
- cyp-34A1 (CYtochrome P450 family): implicated via orthology, IEA based on CYP2D6 (Hsa)
- cyp-33C9 (CYtochrome P450 family): implicated via orthology, IEA based on CYP2D6 (Hsa)
- gst-41 (glutathione transferase): implicated via orthology, IEA based on GSTP1 (Hsa)
- gta-1 (putative 4-aminobutyrate aminotransferase, mitochondrial): implicated via orthology, IEA based on Abat (Rno)
- cpr-4 (Cathepsin B-like cysteine proteinase 4): implicated via orthology, IEA based on Ctsb (Rno)
- egrh-1 (Early growth response factor homolog 1): marker via orthology, IEA based on Egr1 (Rno)
- cbp-1 (Protein cbp-1): marker via orthology, IEA based on Ep300 (Rno)
- cyp-34A2 (CYtochrome P450 family): implicated via orthology, IEA based on CYP2D6 (Hsa)
- cpr-1 (Gut-specific cysteine proteinase): implicated via orthology, IEA based on Ctsb (Rno)
- W01A11.1 (Epoxide hydrolase;Microsomal epoxide hydrolase): implicated via orthology, IEA based on EPHX1 (Hsa)
- gsk-3 (Glycogen synthase kinase-3): implicated via orthology, IEA based on Gsk3b (Rno)
- pgp-6 (P-GlycoProtein related): implicated via orthology, IEA based on ABCB1 (Hsa)
- pgp-2 (ABC-type xenobiotic transporter): implicated via orthology, IEA based on ABCB1 (Hsa)
- cpr-6 (Cathepsin B-like cysteine proteinase 6): implicated via orthology, IEA based on Ctsb (Rno)
- cyp-34A6 (CYtochrome P450 family): implicated via orthology, IEA based on CYP2D6 (Hsa)
- gst-10 (Glutathione S-transferase P 10;glutathione transferase): implicated via orthology, IEA based on GSTM1 (Hsa), GSTP1 (Hsa); IEA based on GSTM1 (Hsa)
- cpr-3 (Cathepsin B-like cysteine proteinase 3): implicated via orthology, IEA based on Ctsb (Rno)
- rgs-10 (Regulator of G-protein signaling rgs-10): implicated via orthology, IEA based on Rgs4 (Rno)
- Y45G12C.3 (GST N-terminal domain-containing protein): implicated via orthology, IEA based on GSTP1 (Hsa)
- gln-5 (glutamine synthetase): implicated via orthology, IEA based on Glul (Rno)
- cyp-35A2 (CYtochrome P450 family): implicated via orthology, IEA based on CYP2D6 (Hsa)
- cyp-33B1 (CYtochrome P450 family): implicated via orthology, IEA based on CYP2D6 (Hsa)
- pgp-7 (P-GlycoProtein related): implicated via orthology, IEA based on ABCB1 (Hsa)
- vab-1 (Ephrin receptor 1): marker via orthology, IEA based on Epha4 (Rno)
- C45B11.6 (Epoxide hydrolase): implicated via orthology, IEA based on EPHX1 (Hsa)
- gst-23 (Glutathione S-transferase): implicated via orthology, IEA based on GSTM1 (Hsa), GSTP1 (Hsa); IEA based on GSTM1 (Hsa)
- cyp-33C11 (CYtochrome P450 family): implicated via orthology, IEA based on CYP2D6 (Hsa)
- tdc-1 (Tyrosine decarboxylase): marker via orthology, IEA based on Ddc (Rno)
- ser-2 (G-protein coupled receptors family 1 profile domain-containing protein;Tyramine receptor Ser-2): implicated via orthology, IEA based on Htr1a (Rno)
- wht-8 (ABC transporter domain-containing protein): implicated via orthology, IEA based on ABCG2 (Hsa)
- rgs-7 (C2 domain-containing protein;RGS domain-containing protein;Regulator of G-protein signaling rgs-7): implicated via orthology, IEA based on Rgs4 (Rno)
- cpr-2 (Peptidase C1A papain C-terminal domain-containing protein): implicated via orthology, IEA based on Ctsb (Rno)
- cpr-8 (Peptidase C1A papain C-terminal domain-containing protein): implicated via orthology, IEA based on Ctsb (Rno)
- cpr-9 (Peptidase C1A papain C-terminal domain-containing protein): implicated via orthology, IEA based on Ctsb (Rno)
- cyp-33E2 (CYtochrome P450 family): implicated via orthology, IEA based on CYP2D6 (Hsa)
- ptl-1 (Microtubule-associated protein): implicated via orthology, IEA based on Mapt (Rno)
- cyp-35D1 (putative cytochrome P450 cyp-35D1): implicated via orthology, IEA based on CYP2D6 (Hsa)
- cyp-33C8 (CYtochrome P450 family): implicated via orthology, IEA based on CYP2D6 (Hsa)
- pgp-5 (P-GlycoProtein related): implicated via orthology, IEA based on ABCB1 (Hsa)
- cyp-34A7 (CYtochrome P450 family): implicated via orthology, IEA based on CYP2D6 (Hsa)
- pgp-1 (Multidrug resistance protein pgp-1): implicated via orthology, IEA based on ABCB1 (Hsa)
- gst-25 (Glutathione S-transferase): implicated via orthology, IEA based on GSTP1 (Hsa)
- ctl-3 (Catalase): marker via orthology, IEA based on Cat (Rno)
- cyp-33D3 (CYtochrome P450 family): implicated via orthology, IEA based on CYP2D6 (Hsa)
- cyp-34A5 (CYtochrome P450 family): implicated via orthology, IEA based on CYP2D6 (Hsa)
- cyp-35B3 (CYtochrome P450 family): implicated via orthology, IEA based on CYP2D6 (Hsa)
- egl-19 (Voltage-dependent L-type calcium channel subunit alpha): implicated via orthology, IEA based on Cacna1d (Rno)
- cyp-14A2 (CYtochrome P450 family): implicated via orthology, IEA based on CYP2D6 (Hsa)
- dbn-1 (DreBriN 1/DreBriN-like (where Drebrin is from Developmentally REgulated BRaIN protein) family homolog): marker via orthology, IEA based on Dbn1 (Rno)
- cat-1 (Major facilitator superfamily (MFS) profile domain-containing protein): marker via orthology, IEA based on Slc18a2 (Rno)
- cyp-35A3 (CYtochrome P450 family): implicated via orthology, IEA based on CYP2D6 (Hsa)
- cyp-33C6 (CYtochrome P450 family): implicated via orthology, IEA based on CYP2D6 (Hsa)
- cyp-35B1 (CYtochrome P450 family): implicated via orthology, IEA based on CYP2D6 (Hsa)
- cyp-34A10 (CYtochrome P450 family): implicated via orthology, IEA based on CYP2D6 (Hsa)
- gsr-1 (Glutathione reductase, mitochondrial): marker via orthology, IEA based on Gsr (Rno)
- cpr-5 (Cathepsin B-like cysteine proteinase 5): implicated via orthology, IEA based on Ctsb (Rno)
- cyp-33C1 (CYtochrome P450 family): implicated via orthology, IEA based on CYP2D6 (Hsa)
- gln-3 (Glutamine synthetase;glutamine synthetase): implicated via orthology, IEA based on Glul (Rno)
- bas-1 (Aromatic-L-amino-acid decarboxylase): marker via orthology, IEA based on Ddc (Rno)
- cyp-33C5 (CYtochrome P450 family): implicated via orthology, IEA based on CYP2D6 (Hsa)
- cyp-35B2 (CYtochrome P450 family): implicated via orthology, IEA based on CYP2D6 (Hsa)
- ser-4 (G-protein coupled receptors family 1 profile domain-containing protein): implicated via orthology, IEA based on Htr1a (Rno)
- cyp-14A3 (CYtochrome P450 family): implicated via orthology, IEA based on CYP2D6 (Hsa)
- cyp-36A1 (putative cytochrome P450 CYP36A1): implicated via orthology, IEA based on CYP2D6 (Hsa)
- gln-6 (glutamine synthetase): implicated via orthology, IEA based on Glul (Rno)
- dach-1 (CYtochrome P450 family): implicated via orthology, IEA based on CYP2D6 (Hsa)
- rfp-1 (E3 ubiquitin-protein ligase bre-1): marker via orthology, IEA based on RNF20 (Hsa)
- W07B8.4 (Peptidase C1A papain C-terminal domain-containing protein): implicated via orthology, IEA based on Ctsb (Rno)
- dop-3 (Dopamine receptor 3): implicated via orthology, IEA based on DRD3 (Hsa)
- ctl-2 (Peroxisomal catalase 1): marker via orthology, IEA based on Cat (Rno)
- cyp-33C7 (CYtochrome P450 family): implicated via orthology, IEA based on CYP2D6 (Hsa)
- cyp-35A1 (CYtochrome P450 family): implicated via orthology, IEA based on CYP2D6 (Hsa)
- cyp-35A5 (CYtochrome P450 family): implicated via orthology, IEA based on CYP2D6 (Hsa)
- wht-2 (ABC transporter domain-containing protein): implicated via orthology, IEA based on ABCG2 (Hsa)
- pgp-12 (P-GlycoProtein related): implicated via orthology, IEA based on ABCB1 (Hsa)
- wht-5 (ABC transporter domain-containing protein): implicated via orthology, IEA based on ABCG2 (Hsa)
- F56A4.4 (GST N-terminal domain-containing protein): implicated via orthology, IEA based on GSTP1 (Hsa)
- cyp-34A9 (CYtochrome P450 family): implicated via orthology, IEA based on CYP2D6 (Hsa)
- ctl-1 (Catalase-2): marker via orthology, IEA based on Cat (Rno)
- wht-6 (ABC transporter domain-containing protein): implicated via orthology, IEA based on ABCG2 (Hsa)
- cyp-33C3 (CYtochrome P450 family): implicated via orthology, IEA based on CYP2D6 (Hsa)
- sod-3 (Superoxide dismutase): implicated via orthology, IEA based on SOD2 (Hsa)
- pgp-4 (P-GlycoProtein related): implicated via orthology, IEA based on ABCB1 (Hsa)
- cki-2 (Cyclin-dependent kinase inhibitor domain-containing protein): marker via orthology, IEA based on CDKN1A (Hsa)
- pgp-8 (P-GlycoProtein related): implicated via orthology, IEA based on ABCB1 (Hsa)
- gln-1 (glutamine synthetase): implicated via orthology, IEA based on Glul (Rno)
- pgp-14 (P-glycoprotein 14): implicated via orthology, IEA based on ABCB1 (Hsa)
- cyp-33C4 (CYtochrome P450 family): implicated via orthology, IEA based on CYP2D6 (Hsa)
- cyp-33C2 (CYtochrome P450 family): implicated via orthology, IEA based on CYP2D6 (Hsa)
- pgp-3 (Multidrug resistance protein pgp-3): implicated via orthology, IEA based on ABCB1 (Hsa)
- cyp-33D1 (CYtochrome P450 family): implicated via orthology, IEA based on CYP2D6 (Hsa)
- cyp-14A5 (CYtochrome P450 family): implicated via orthology, IEA based on CYP2D6 (Hsa)

Further genes annotated to more specific terms (31):
- B0285.6 (putative transporter B0285.6)
- C15H9.4 (Transmembrane and coiled-coil domains protein 2)
- daf-16 (Forkhead box protein O)
- daf-18 (Phosphatidylinositol 3,4,5-trisphosphate 3-phosphatase and dual-specificity protein phosphatase daf-18)
- gab-1 (Gamma-aminobutyric acid receptor subunit beta)
- hda-1 (Histone deacetylase 1)
- hda-3 (Histone deacetylase)
- hda-4 (Histone deacetylase 4)
- K02F3.2 (putative calcium-binding mitochondrial carrier K02F3.2)
- lgc-37 (Ligand-Gated ion Channel)
- lin-42 (PAS domain-containing protein;Period protein homolog lin-42)
- metr-1 (putative methionine synthase)
- mgl-2 (G-protein coupled receptors family 3 profile domain-containing protein)
- mod-5 (Transporter)
- nac-1 (Sodium-dependent low-affinity dicarboxylate transporter 1)
- nac-2 (Sodium-dependent high-affinity dicarboxylate transporter 2)
- nac-3 (Sodium-dependent high-affinity dicarboxylate transporter 3)
- nmr-2 (Ionotropic glutamate receptor C-terminal domain-containing protein;PBPe domain-containing protein)
- npr-24 (G-protein coupled receptors family 1 profile domain-containing protein)
- pbs-6 (Proteasome subunit beta type-1)
- rho-1 (Ras-like GTP-binding protein rhoA)
- rpt-4 (putative 26S proteasome regulatory subunit 10B)
- rskn-1 (Putative ribosomal protein S6 kinase alpha-1;Ribosomal protein S6 kinase)
- sams-1 (putative S-adenosylmethionine synthase 1)
- sams-3 (putative S-adenosylmethionine synthase 3)
- sams-4 (putative S-adenosylmethionine synthase 4)
- sams-5 (putative S-adenosylmethionine synthase 5)
- seb-3 (G_PROTEIN_RECEP_F2_4 domain-containing protein)
- ser-1 (G-protein coupled receptors family 1 profile domain-containing protein)
- set-11 (SET domain-containing protein)
- unc-44 (AO66 ankyrin;Ankyrin-2;Trans-sialidase;UNC-44;ZU5 domain-containing protein)
